MEOX2 (mesenchyme homeobox 2)
Homo sapiens, ChEA3, Enrichr query co-occurrence library

Content: the 300 genes that most often appear with the factor in gene lists submitted for enrichment analysis

Co-occurring genes (298):
CXCL10, DLEC1, DCN, EBF1, CXCL12, POSTN, OSER1, IGFBP5, COL3A1, DDR2, DPT, MFAP4, IGF1, SVEP1, FN1, CAV1, OGN, LUM, PRRX1, EDNRB, SFRP2, EGR1, LPL, COL1A1, MGP,
PDGFRA, EFEMP1, FABP4, ADAMTS1, COL15A1, TINAGL1, SFRP1, EBF2, COL14A1, COL1A2, CAVIN2, PXDN, FOS, NPRL3, RUNX1T1, AKAP12, IGFBP3, VCAN, CD36, SULF1, CCN2, TIMP3, LOX, CHRDL1, CYP1B1,
EBF3, VCAM1, NR2F2, CFH, FMO4, PTX3, TMEM100, CD34, EGR2, ZBTB16, SPARCL1, PTP4A3, COL4A1, FBLN5, EPHA3, COL5A2, ASPN, CPA4, PPARG, COL12A1, ADAMTS5, SLIT2, CDH11, ACTA2, PRELP,
APOD, PDK4, FLRT2, TNC, LDB2, PTGS2, FBN1, MEF2C, ITIH5, CCN1, PLPP3, LAMA2, MEOX1, ABI3BP, AURKB, COL8A1, TGFBI, NR2F1, JAM2, COL6A3, BGN, MYLK, KLF4, LAMA4, MMP2,
PENK, SLIT1, THBS1, MFAP5, CCL2, PTN, COL4A2, AGTR1, NFIB, BHLHE40, IL33, RHOJ, NTRK2, ENPP2, AQP1, MAFB, THBS2, SERPINF1, AOC3, CCDC80, KDR, TWIST1, POLR2D, SRPX, ZFPM2,
GAS1, TGFBR3, ITGBL1, ECM2, MEST, ITM2A, ATF3, ISLR, RSPO3, VGLL3, C3, NID1, IGFBP6, PTGIS, FAP, COL11A1, DKK2, TAGLN, GNG11, COL6A2, COL6A1, SERPINB8, DCLK1, G0S2, ZEB2,
SERPINE1, LPAR1, COL5A1, EMCN, GPX3, FSTL1, COLEC12, ANGPTL1, EMP1, FGF7, RGS5, BNC2, FGFR1, DUSP6, ANGPT1, PCOLCE2, SCARA5, PLXNA1, ALDH1A1, EDNRA, MEIS2, PCDHB16, FAT4, TEK, GASK1B,
ETS1, ID4, MAMDC2, MAF, IL6, LHFPL6, CLEC3B, SERPING1, NID2, TBX15, KIT, PDGFD, LIFR, BMP4, ATP1A2, NRP1, GPC3, CCND2, GHR, TNS1, PCOLCE, MME, KCNE4, SPRY1, PDGFRL,
LRRC17, CFD, DUSP12, FIBIN, NRN1, FBLN1, SOX17, SYNM, SMOC2, FRZB, PCDH18, ALDH1A3, HMCN1, ANXA1, RELN, DPYSL3, PDGFRB, SPARC, TFPI2, CNN1, EGFR, TCF7L2, CRISPLD2, FBLN2, LYVE1,
CXCL14, CD248, CRYAB, MATN2, PAMR1, TXNIP, TBX3, SFRP4, CPED1, ERLN, CTSK, OLFML3, ADAM12, SNAI2, DPYSL2, ABCC9, GDF10, IGF2, TGFB2, KCNJ8, EPAS1, BMP2, PXMP2, ETV1, ADM,
CYGB, THBD, TNXB, ZEB1, LRIG1, TFPI, ABCA6, CDO1, MYH11, GEM, INHBA, F2R, OSR2, FMOD, ZFHX4, NDNF, ALDH1A2, LTBP3, PLSCR4, KCTD12, DAB2, NR4A2, RECK, OLFML1, FOXC1,
FST, FGF13, MYL9, THY1, NCOA3, FOSB, CDH2, CNTN1, CXXC1, KLF2, FOXP2, DACT1, PCDH17, SCN7A, GJA1, FZD4, CCND1, SORBS2, PID1, SOD3, FLI1, SYNPO2, IGFBP7
